Zbtb18 (zinc finger and BTB domain containing 18)
Mus musculus, DoRothEA, low-confidence levels D and E

Confidence scale: A (highest, curated) to E (lowest, predicted from motifs or co-expression)

Confidence E, negative mode of regulation (756):
A930018P22Rik, Abca5, Abcb9, Abcc12, Abcc8, Abtb1, Acap3, Acin1, Acp5, Acsf2, Actl10, Adam32, Adamts18, Adgra1, Adgrb2, Afdn, Agap1, Ager, Ago4, Agpat3, Akna, Akp3, Alox5, Alpi, Alppl2,
Ampd2, Ankrd13a, Ankrd37, Ankrd40, Ankrd49, Anks1, Anks3, Ano3, Anpep, Aopep, Aph1a, Apmap, Apof, Apold1, Arcn1, Areg, Arfgef1, Arhgef10, Arhgef28, Arid4b, Arih2, Armcx5, Asb1, Asb18, Asb5,
Asf1a, Asic1, Atf4, Atp2a2, Atp2b2, Atp5f1c, Awat1, Axl, B3galt5, B4galt1, B4galt2, Baalc, Barx1, BC048403, BC055324, Bcl2l13, Bdnf, Bmal1, Bnc1, Bola1, Brip1, Brms1, Brsk2, Btn2a2, C1qtnf1,
C1qtnf7, Cabp1, Cacna1c, Cacna1e, Cacna1g, Cacna2d2, Cacnb2, Cadm2, Calcoco1, Calhm2, Carhsp1, Cbr1, Ccdc34, Ccdc91, Cck, Cd200r1, Cd200r2, Cd200r3, Cd200r4, Cd79a, Cd83, Cdadc1, Cdc123, Cdk10, Cebpg,
Cela2a, Celf1, Celf2, Cep57l1, Cep70, Cep97, Cfap263, Cfap298, Cflar, Chek2, Chrna4, Chrnb2, Chst11, Cimip1, Cinp, Ckap2, Clasrp, Cldnd2, Clec7a, Clpp, Clps, Cnot12, Cnot3, Cnot6l, Cntn1,
Col28a1, Col3a1, Col4a6, Col5a1, Cox11, Cpeb1, Cpeb2, Cpne1, Cpq, Cpsf6, Cpt1c, Cracr2b, Creb5, Crmp1, Cryba1, Ctnnbl1, Cyb5r3, Cyb5r4, Cyth1, Daam2, Dapl1, Dbnl, Dcun1d4, Ddx19a, Ddx19b,
Dedd, Def8, Dennd11, Dennd1b, Dennd2d, Dennd3, Dhx34, Diaph3, Dicer1, Dlc1, Dlgap3, Dmkn, Dnah2, Dnaja4, Dnajc21, Dock8, Dock9, Dph1, Dpt, Dse, Dux, Duxf3, Dydc2, Echdc1, Echdc2,
Edc4, Eef2kmt, Efcab5, Egfl6, Egln1, Ehhadh, Eif2b5, Elfn1, Elp1, Endou, Ep400, Epb41, Epha4, Epn2, Epn3, Erf, Erg, Esrp1, Esrrg, Etl4, Eva1b, Evl, Ezr, F10, F13a1,
F8a, Fam13a, Fam149a, Fam180a, Fam98a, Fap, Fbln5, Fbxl9, Fbxo30, Fcgr2b, Fcgr3, Fcrlb, Fgfbp1, Fhod3, Flt4, Fmnl3, Foxred2, Frmd3, Fryl, Fyttd1, Fzd6, Gabrr1, Gale, Galnt18, Gata4,
Gcnt1, Gcnt2, Ggnbp2, Ggps1, Ghdc, Ghr, Gja10, Glra1, Glra2, Glrx5, Glt8d2, Gmnn, Gnas, Gnl1, Golga4, Gon4l, Gpbp1l1, Gper1, Gpr31b, Gpr68, Gpr85, Gprasp2, Gpsm2, Gsap, Gspt1,
Gstp1, Gstp2, Hdac10, Heatr9, Hemk2, Hexd, Hibch, Hid1, Hkdc1, Hnrnpk, Homez, Hpcal1, Hrh2, Hs3st3a1, Hscb, Ica1l, Ido2, Iffo1, Ifna1, Ifna11, Ifna12, Ifna13, Ifna14, Ifna15, Ifna16,
Ifna2, Ifna4, Ifna5, Ifna6, Ifna7, Ifna9, Ifnab, Ikbkg, Il11ra1, Il11ra2, Il19, Il1b, Il20rb, Il2rg, Il31, Il6ra, Ildr2, Insc, Insyn1, Ints7, Irag2, Irak1, Irf5, Irgc, Itgb2,
Itih2, Izumo1r, Jmjd1c, Kalrn, Kank1, Kcnc1, Kcne1, Kcng2, Kif13a, Kin, Klc2, Klf13, Klhl36, Klk1, Klk1b1, Klk1b11, Klk1b16, Klk1b21, Klk1b22, Klk1b24, Klk1b26, Klk1b27, Klk1b3, Klk1b4, Klk1b5,
Klk1b8, Klk1b9, Kpna6, Krt12, Krtap13-1, Krtap16-1, Krtap29-1, L1td1, L3mbtl1, Lat, Ldlr, Lig1, Lin9, Lmo3, Lonrf2, Lpcat2, Lrch1, Lrp2bp, Lrrc46, Lrrfip2, Lrrtm3, Lsm3, Lsmem2, Lsp1, Ltbp4,
Ltc4s, Macir, Madd, Map3k1, Map3k15, Map3k2, Marchf2, Marcks, Mbnl2, Mcl1, Mcm5, Mecp2, Mef2c, Meiob, Men1, Mgat1, Mgat4a, Mgat4b, Mgat4c, Micall2, Mier1, Miox, Mmab, Mmp25, Mmp8,
Mrap, Mrpl3, Mrs2, Msgn1, Msl2, Mthfr, Mtmr10, Mtx1, Muc20, Mvk, Mxra8, Myef2, Myh1, Myh7, Mylk, Myo3b, Myo5c, N4bp2l1, Naa30, Nadk2, Nav1, Nckap5l, Ncoa6, Nde1, Ndufs2,
Neurl1a, Neurog3, Nfasc, Nfatc3, Nfe2l1, Nfib, Nin, Nisch, Nme9, Nmi, Nr6a1, Nrip2, Nrm, Nrros, Nrxn1, Ntmt1, Nub1, Nucb2, Nudt12, Nudt6, Odf1, Olfml1, Opalin, Or2at4, Or2k2,
Or2t29, Or2t43, Or2t46, Or2t47, Or2t48, Or2t49, Or2v1, Or4b1, Or4b12, Or4b13, Or4b1b, Or4b1c, Or4b1d, Or4f17, Or4f4-ps1, Or4f4b, Or51g2, Or51q1, Or51q1c, Or52e2, Or52e8, Or52e8b, Or52k2, Or52n2, Or52n2b,
Or52n2c, Or8j3, Or8j3b, Or8j3c, Osbpl11, Oxct1, Oxld1, Pacrg, Pakap, Pank4, Paqr6, Parp14, Parvg, Pcdh1, Pcmtd1, Pcnx2, Pdpk1, Pdzd11, Pemt, Pex10, Pex12, Pex6, Phactr2, Phldb1, Phox2b,
Piezo1, Pik3cd, Pkp4, Pla2g4f, Plagl1, Plb1, Plcz1, Pld1, Plekha1, Plekhg4, Plxnb1, Plxnd1, Pnliprp1, Polr2j, Pon1, Por, Pou2f3, Ppfia4, Ppil6, Ppp1r27, Ppp1r9a, Prag1, Prdm2, Prg4, Prkab2,
Prkaca, Prkn, Prmt2ip, Prmt6, Prop1, Prpf4b, Prr19, Prr3, Psd4, Ptch2, Ptdss2, Ptgs1, Ptk7, Ptpn4, Ptpra, Ptx3, Pus7, Pvalb, Pxk, Rab11fip1, Rab26, Rad51ap1, Ramp3, Rap1gap, Rasa4,
Rasgef1a, Rassf3, Rbfox1, Rbm33, Rc3h1, Rcan3, Rcn1, Rcor2, Reep3, Reg3a, Reg3b, Reg3d, Reg3g, Relt, Retn, Rftn2, Rgs7, Rims2, Rint1, Rnf14, Rnf146, Rnf152, Rnf220, Rnf225, Rnpepl1,
Rpgr, Rpgrip1, Rps19, Rrp12, Rsbn1l, S100a4, S1pr2, Sapcd2, Scn4a, Scube3, Sdc1, Sec14l4, Sec31a, Semg1, Septin1, Septin12, Septin9, Serinc2, Sez6l2, Sft2d1, Sh2d1a, Sh3d19, Sh3kbp1, Sh3pxd2a, Sh3yl1,
Sidt1, Sirt2, Slamf8, Slc14a2, Slc16a3, Slc17a5, Slc22a1, Slc22a14, Slc24a1, Slc25a2, Slc28a1, Slc29a1, Slc34a3, Slc35d1, Slc35g1, Slc38a1, Slc3a1, Slc4a1, Slc4a5, Slc51a, Slc52a3, Slc5a12, Smarcb1, Smco2, Smim22,
Snai2, Snx10, Snx27, Sox13, Spaca4, Spast, Spdya, Specc1, Spg11, Spmip5, Spred2, Sry, Ssc4d, Ssh2, Sspn, Ssxa1, Ssxb1, Ssxb10, Ssxb13, Ssxb2, Ssxb3, Ssxb5, Ssxb6, Ssxb8, Ssxb9,
St8sia1, Stard10, Stat5a, Stk26, Stmn2, Ston2, Strip1, Stub1, Stxbp2, Stxbp5, Stxbp5l, Sucnr1, Sun3, Suox, Susd6, Svs3a, Svs3b, Syne2, Synj2, Synj2bp, Syt1, Taf1, Tapt1, Tas2r120, Tas2r136,
Tat, Tatdn2, Tbc1d32, Tbc1d8, Tbx15, Tcf3, Tdrd7, Tex13a, Tex13b, Tex264, Tex46, Tgif2, Th, Thbs3, Thumpd3, Tiam2, Tifab, Timm8b, Tmc7, Tmco2, Tmem132a, Tmem132d, Tmem132e, Tmem170b, Tmem200c,
Tmem223, Tmem231, Tmem250, Tmem45a, Tmem45a2, Tmem65, Tmem69, Tmprss3, Tnfaip8, Tnfsf13, Tnk2, Tnni2, Tns1, Top1mt, Trafd1, Trappc9, Trim37, Trit1, Trmt44, Trp53inp1, Trpc6, Trpd52l3, Trpv3, Tsku, Tspan12,
Ttc28, Ttc7b, Ttll10, Tuba4a, Tubgcp3, Tubgcp6, Tulp4, Txnl1, Tysnd1, Ube2k, Ube2l6, Ube4b, Ubqlnl, Ufsp2, Ush1c, Usp3, Usp39, Usp4, Vat1, Vps16, Vwa5b2, Washc2, Wdr7, Wdr73, Wdr74,
Wnk2, Wnt16, Wnt5b, Xaf1, Xkr5, Yeats4, Yes1, Zbtb1, Zbtb14, Zbtb33, Zbtb4, Zc3h11a, Zcchc12, Zcchc18, Zdhhc11, Zeb2, Zfat, Zfp219, Zfp248, Zfp317, Zfp383, Zfp423, Zfp449, Zfp612, Zfp652,
Zfp839, Zfy1, Zfy2, Zfyve28, Zg16, Zp1
